origin recognition complex
Macaca mulatta, Gene Ontology annotations

A multisubunit complex that is located at the replication origins of a chromosome.

Identifier: GO:0000808
Synonyms: ORC; origin of replication recognition complex
Parent terms: is a protein-containing complex; part of chromosome
Child terms with annotated genes: nuclear origin of replication recognition complex (8)
Aspect: cellular component
Evidence codes: IEA electronic annotation

Genes annotated directly: part of, IEA (6):
- ORC6 (origin recognition complex subunit 6)
- ORC5 (origin recognition complex subunit 5)
- ORC2 (origin recognition complex subunit 2)
- ORC4 (origin recognition complex subunit 4)
- ORC3 (origin recognition complex subunit 3)
- ORC1 (origin recognition complex subunit 1)

Further genes annotated to more specific terms (2):
LRWD1, MCM2
